Organism: Homo sapiens
Source: ChEA3 tissue library, retina
Content: genes co-expressed with the factor in samples of this tissue

Co-expressed genes (300):
ZNF17, ZNF415, RAB9B, ZFP82, PTGR3, RPS6KA6, CACNA1I, CTC-344H19.6, LL0XNC01-16G2.1, ZNF525, ZNF177, SEPTIN12, ZNF157, IQCH, CTD-2583A14.1, CCR6, PPM1J, ZNF74, CTB-85P21.1, WDR88, SATL1, PTPN20CP, OR1H1P, AC072061.2, ZNF830,
GAL3ST1, AC074141.3, VN1R87P, ABI3, TCP11X1, MYO5B, UBL5P2, RP4-801G22.3, OR8D4, ZNF75D, NPIPB6, RP11-168P6.2, RP11-114H24.2, FAM209B, RP11-572C15.3, CYP4F62P, NUDT10, CH17-184J24.1, ZNF610, CLEC6A, VN2R17P, ZNF566, GGT4P, NTM, C16orf46,
ZFP28, USP17L17, OR7E47P, RP11-817O13.1, RP11-822E23.6, RP11-566K19.5, RNGTTP1, VIPR1, CRIPTOP7, RESP18, CBY2, XAGE2, EEF1B2P2, RP11-284B18.3, RP11-379K17.9, AL121578.7, NPIPA5, KNCN, GJA10, GPR139, OR5P2, LDHBP3, DNAJA1P6, TSKS, RP11-266I3.7,
RP11-345E19.2, CTD-2561J22.1, RP11-132E11.3, RP3-388N15.2, ALG1L8P, RP11-416L21.1, OPN4, RFFL, RP11-468N14.09, RPSAP34, GSTM5, AC023491.2, SOFU1, HTR1E, DUX4L45, CHRNA9, BAK1P1, RIOK3P1, SLC9A3P2, B3GNT2P1, HMGB3P17, RP5-836E8.1, CYCSP1, RP5-884M20.4, RP11-471G13.2,
OR5D18, CEACAM21, RP11-32B5.2, SOHLH1, RP11-216M21.4, BNIP3P32, TRAJ22, BNIP3P41, GPR174, RPL26P31, RP11-152F13.10, IGLJ2, MYOM2, RP11-10L12.1, AWAT1, REXO1L8P, ADAM6, RP11-56P9.4, IGKV1D-32, NF1P4, DPH3P2, RP11-95P2.4, RP11-486M3.2, IGKJ3, FKBP4P2,
OR11H2, RP11-178C3.7, AKR1C6P, TRBV9, RP11-386M24.1, RP11-568J23.7, OR2Q1P, RP5-964H19.4, KRTAP4-5, RP11-405F3.2, ELK1P1, TRAV15, DEFB112, RPSAP62, VN1R7P, LINC03052, TRIM64, RP11-557C9.3, SS18L2P2, IGHD3-16, HAUS4P1, MTCYBP8, RP11-472E5.3, OR4R2P, FKBP4P8,
RP11-341A22.1, IGHV1OR15-9, RP11-758I14.2, RAB9BP1, CTD-2282P23.1, CSTP2, GPM6BP3, MTND3P5, HDGFL1, SRRM1P2, PCMTD1P1, TAAR2, RP11-191A15.4, FAM217B, OR7E5P, RP11-750I4.2, RP11-483E23.7, MTND1P33, OR10H1, RP11-192C21.3, TPSD1, OR4K5, SLC20A1P1, VN1R66P, RP11-101K23.1,
CYP2A7P1, IGLVIV-66-1, AP000361.2, HMGB3P5, CTC-457E21.5, AP000593.6, UBE2V1P11, RP3-455H14.1, RP11-1036E20.7, PDE4DIPP1, MAPRE1P3, OR5G1P, RP1-215K18.4, POM121L8P, RP11-132M7.2, RP11-395A23.1, CTD-2314B22.2, IGLV10-67, AC013269.5, TXNP7, RP11-459O16.7, IGHV3-63, OR2S1P, CTD-2319I12.9, OR51A2,
OR5BN2P, AC106883.1, RP11-490D19.8, RP3-455E7.1, OR5H8, OR10X1, RP11-298E10.1, OR5AK4P, RP11-294L11.1, RP11-104C4.2, AKAP17BP, OR4A46P, IGKV1D-33, ADAM20P3, MRPS36P2, PRKACG, TRMT112P1, RP11-314A15.2, AP000351.13, RP11-322L17.1, SSX4, SSX4B, RP11-483E23.9, RP11-558F24.2, UBE2HP1,
ABCD1P3, FAM166AP3, PCNPP2, RP4-742C19.12, RP11-340M11.1, HSPE1P14, RP11-417L14.1, TTC24, IGLL4P, RP11-259P15.1, RP11-560A7.1, C19orf84, MRPL50P2, RP11-388E23.4, GS1-600G8.4, RP11-453N3.7, RP5-937E21.1, RP3-393B19.1, CTD-2117L12.3, RP1-43O17.1, ARL2BPP7, RP11-72M10.2, TAAR9, SNRPGP6, CDX2,
OR5D14, IL13, BNIP3P35, SDHCP1, ERVW-2, MTCO2P20, IGLC7, OR5F2P, RP11-149F8.4, RPS24P14, OR4C15, OR8H2, RP11-697E23.1, AL662852.1, AL929561.1, BX248413.1, CR388407.1, CR547123.1, CR933783.1, OR10J1, RP3-428A13.1, AC007969.4, SDAD1P4, IGKV1OR2-2, RP1-153P14.3,
RPEP2, KRTAP13-1, GAPDHP53, MTND3P17, RP11-435I3.1, OR7E46P, OR4F5, NPM1P11, IGLV2-33, HNRNPA1P65, STAG2, OR10G1P, RP11-547M24.1, RPS27P5, VN1R4, GAPDHP27, RP11-397G17.1, RP11-613F22.7, CCNB1IP1P3, AC016561.1, MIPEPP2, RP11-169K19.1, SNRPGP11, HNRNPA1P71, RP11-393B14.2

Transcription factor: ZNF256 (zinc finger protein 256)
